Organism: Homo sapiens
Source: miEAA, miRPathDB GO Biological process mature

microRNAs (9):
- hsa-miR-224-5p
- hsa-miR-30a-3p
- hsa-miR-205-5p
- hsa-miR-145-5p
- hsa-miR-146a-5p
- hsa-miR-625-3p
- hsa-miR-9-5p
- hsa-miR-139-5p
- hsa-miR-3690

microRNA set: positive regulation of response to wounding
